# negative regulation of interleukin-5 production (GO:0032714)

Organism: Homo sapiens
Source: miEAA, GO Annotations indirect mature

microRNAs (53):
- hsa-let-7a-5p
- hsa-miR-106a-5p
- hsa-miR-106b-5p
- hsa-miR-124-3p
- hsa-miR-130b-3p
- hsa-miR-1468-3p
- hsa-miR-17-5p
- hsa-miR-193b-3p
- hsa-miR-20a-3p
- hsa-miR-20a-5p
- hsa-miR-20b-5p
- hsa-miR-217-5p
- hsa-miR-218-5p
- hsa-miR-3065-5p
- hsa-miR-3191-5p
- hsa-miR-329-3p
- hsa-miR-335-5p
- hsa-miR-34a-5p
- hsa-miR-34c-3p
- hsa-miR-3529-3p
- hsa-miR-3606-3p
- hsa-miR-3609
- hsa-miR-362-3p
- hsa-miR-3688-3p
- hsa-miR-4434
- hsa-miR-449a
- hsa-miR-4516
- hsa-miR-452-5p
- hsa-miR-4531
- hsa-miR-4635
- hsa-miR-4694-3p
- hsa-miR-4698
- hsa-miR-4729
- hsa-miR-4796-3p
- hsa-miR-513a-3p
- hsa-miR-513c-3p
- hsa-miR-519a-3p
- hsa-miR-519b-3p
- hsa-miR-519c-3p
- hsa-miR-519d-3p
- hsa-miR-526b-3p
- hsa-miR-548ah-5p
- hsa-miR-548c-3p
- hsa-miR-5579-5p
- hsa-miR-5583-3p
- hsa-miR-5703
- hsa-miR-584-5p
- hsa-miR-605-3p
- hsa-miR-6807-3p
- hsa-miR-8076
- hsa-miR-8485
- hsa-miR-93-5p
- hsa-miR-98-5p
